Relations of Homo sapiens NECAP2 in MSigDB transcription factor motif sets, through Pathway Commons

NECAP2 has its expression controlled by ELK1; STAT1; STAT2.